# syndactyly type 1

Organism: Xenopus laevis
Source: Alliance of Genome Resources disease annotations
Evidence codes: IEA electronic annotation

A syndactyly characterized by complete or partial webbing between the third and fourth fingers and/or the second and third toes that has material basis in heterozygous duplication of a region of chromosome 2q34-q36.

Associated genes (2):
- ihh.L (indian hedgehog L homeolog): implicated via orthology, IEA based on IHH (Hsa)
- ihh.S (indian hedgehog S homeolog): implicated via orthology, IEA based on IHH (Hsa)

Identifier: DOID:0111816
Synonyms: CHROMOSOME 2q35 DUPLICATION SYNDROME; SD1; SDTY1; syndactyly type 1, with or without craniosynostosis; syndactyly type I; zygodactyly 2
Parent terms: is a autosomal dominant disease; is a chromosomal duplication syndrome; is a syndactyly
